Toll-like receptor 2-Toll-like receptor 6 protein complex
Mus musculus, Gene Ontology annotations

A heterodimeric protein complex containing Toll-like receptor 2 (TLR2) and Toll-like receptor 6 (TLR6).

Identifier: GO:0035355
Synonyms: TLR2-TLR6 protein complex; TLR2:TLR6 heterodimer; TLR6:TLR2 complex; toll-like receptor TLR6:TLR2 heterodimeric complex
Parent terms: is a plasma membrane signaling receptor complex
Aspect: cellular component
Evidence codes: IBA biological aspect of ancestor; IDA direct assay; IEA electronic annotation; IPI physical interaction; ISO sequence orthology

Genes annotated directly (2):
- Tlr2 (toll-like receptor 2): part of, IPI with Tlr6 PMID:19931471; ISO
- Tlr6 (toll-like receptor 6): part of, IDA PMID:19931471; IBA; IEA; ISO
